Organism: Homo sapiens
Source: Enrichr library Rare Diseases GeneRIF ARCHS4 Predictions
Set type: genes associated with a disease
Resource: https://www.ncbi.nlm.nih.gov/gene/about-generif

Genes (200):
ABCA13, AC026348.1, ADGB, AGBL2, AK7, AK8, ALDH3B1, ANKRD66, APOBEC4, ARMC3, ATP2C2, BBOF1, BPIFB1, C11orf16, C11orf97, C1orf87, C6orf118, C7orf57, CABCOCO1, CACNG6, CAPS, CAPSL, CC2D2A, CCDC146, CCDC17,
CCDC187, CCDC190, CCDC33, CCDC40, CCDC60, CCDC74B, CCDC78, CD164L2, CDHR3, CELSR1, CETN2, CFAP100, CFAP126, CFAP141, CFAP144, CFAP157, CFAP184, CFAP206, CFAP221, CFAP263, CFAP276, CFAP43, CFAP44, CFAP45, CFAP46,
CFAP52, CFAP53, CFAP57, CFAP65, CFAP70, CFAP73, CFAP90, CFAP91, CHST9, CIBAR2, CIMAP3, CIMIP1, CIMIP2B, CLIC6, CLXN, CNGA4, CR392000.1, CROCC, CROCC2, CXCL17, CYP2F1, CYP4B1, DCDC2B, DLEC1, DNAAF1,
DNAAF3, DNAH10, DNAH11, DNAH12, DNAH2, DNAH3, DNAH5, DNAH6, DNAH7, DNAH9, DNAI1, DNAI2, DNAI3, DNAI7, DNALI1, DRC1, DRC10, DRC3, DRC7, DRC9, DTHD1, DYDC2, DYNLRB2, DZIP1L, ECT2L,
EFHB, EFHC1, ERICH3, FAM216B, FAM81B, FANK1, FHAD1, FOXJ1, FRMPD2, GAS2L2, HOATZ, HYDIN, IFT140, IFT172, IFT27, IFT81, IQCE, IQCK, KIF19, LDLRAD1, LOC102723475, LRRC10B, LRRC23, LRRC43, LRRC46,
LRRC71, LRRIQ1, MAP3K19, MAPK15, MARCHF10, MDH1B, MORN5, MS4A8, MSMB, NEK10, NEK11, NHLRC4, NSUN7, NWD1, ODAD1, ODAD2, ODAD3, ODAD4, OSCP1, PIERCE1, PLEKHG7, PLEKHS1, PPIL6, PRR29, RFX3,
RIBC1, ROPN1L, RP1, RP11-467J12.4, RSPH1, RSPH10B, RSPH4A, SAXO2, SAXO4, SCGB1A1, SCGB3A1, SLC44A4, SNTN, SPA17, SPAG17, SPAG6, SPAG8, SPATA18, SPATS1, SPEF1, SPEF2, SPMIP6, STK33, STOML3, TCTN1,
TEKT1, TEKT2, TEKT4, TEX26, TMEM190, TMEM231, TMEM232, TMEM67, TPPP3, TSPAN1, TSPAN19, TTC21A, TTC29, TTLL10, TTLL9, TUBA4B, UBXN10, VWA3A, VWA3B, WDR19, WDR38, WFDC2, WFDC6, ZBBX, ZMYND10

Gene list: Ellis-Van Creveld syndrome
